Organism: Bos taurus
Source: Gene Ontology annotations
Aspect: biological process
Evidence codes: IEA electronic annotation; ISS sequence or structural similarity

Genes annotated directly (3):
- TDRD9 (tudor domain containing 9): involved in, IEA
- PIWIL1 (piwi like RNA-mediated gene silencing 1): involved in, IEA
- DDX4 (DEAD-box helicase 4): acts upstream of positive effect, ISS

GO term: transposable element silencing by piRNA-mediated heterochromatin formation
A transposable element silencing mechanism in which a Piwi-associated RNA (piRNA) triggers heterochromatin assembly. Heterochromatin is a chromatin conformation that is refractory to transcription.
Identifier: GO:0141006
Parent terms: is a piRNA-mediated heterochromatin formation; is a transposable element silencing by heterochromatin formation
